protein O-linked glycosylation (GO:0006493)
Mus musculus, miEAA, GO Annotations indirect mature

microRNAs (139):
mmu-miR-149-5p, mmu-miR-24-3p, mmu-miR-466p-3p, mmu-miR-291a-3p, mmu-miR-362-3p, mmu-miR-466l-5p, mmu-miR-466o-3p, mmu-miR-672-5p, mmu-miR-181a-5p, mmu-miR-3470a, mmu-miR-679-3p, mmu-miR-669f-3p, mmu-miR-19b-3p, mmu-miR-350-3p, mmu-miR-194-5p, mmu-miR-590-3p, mmu-miR-1b-5p, mmu-miR-17-5p, mmu-miR-294-3p, mmu-miR-125a-3p, mmu-miR-363-5p, mmu-miR-467g, mmu-miR-329-3p, mmu-miR-5110, mmu-miR-692,
mmu-miR-15b-5p, mmu-miR-669o-5p, mmu-miR-466l-3p, mmu-miR-1906, mmu-miR-466j, mmu-miR-381-3p, mmu-miR-466h-5p, mmu-miR-466i-5p, mmu-miR-150-5p, mmu-miR-9-5p, mmu-miR-208a-5p, mmu-miR-297a-5p, mmu-miR-467f, mmu-miR-302d-3p, mmu-miR-301b-3p, mmu-miR-497a-5p, mmu-miR-466d-5p, mmu-miR-743b-3p, mmu-miR-875-3p, mmu-miR-16-5p, mmu-miR-3082-5p, mmu-miR-466m-3p, mmu-miR-19a-3p, mmu-miR-3091-5p, mmu-miR-124-3p,
mmu-miR-466p-5p, mmu-miR-466a-3p, mmu-miR-1981-5p, mmu-miR-3473c, mmu-miR-129-5p, mmu-miR-190a-5p, mmu-miR-709, mmu-miR-302a-3p, mmu-miR-1958, mmu-miR-223-3p, mmu-miR-298-5p, mmu-miR-410-3p, mmu-miR-344e-3p, mmu-miR-5098, mmu-miR-1971, mmu-miR-686, mmu-miR-466a-5p, mmu-miR-466d-3p, mmu-miR-297b-5p, mmu-miR-3106-5p, mmu-miR-1187, mmu-miR-466k, mmu-miR-297b-3p, mmu-miR-871-5p, mmu-miR-129-1-3p,
mmu-let-7b-5p, mmu-miR-3087-3p, mmu-miR-511-3p, mmu-miR-669m-5p, mmu-miR-15a-5p, mmu-miR-466e-3p, mmu-miR-466m-5p, mmu-miR-29a-3p, mmu-miR-302c-3p, mmu-miR-34c-5p, mmu-miR-1199-5p, mmu-miR-7b-5p, mmu-miR-5127, mmu-miR-101b-3p, mmu-miR-3089-5p, mmu-miR-466f-5p, mmu-miR-3970, mmu-miR-669c-5p, mmu-miR-1195, mmu-miR-195a-5p, mmu-miR-323-5p, mmu-miR-3102-5p, mmu-miR-466f-3p, mmu-miR-1192, mmu-miR-362-5p,
mmu-miR-665-3p, mmu-miR-295-3p, mmu-miR-466c-3p, mmu-miR-297c-5p, mmu-miR-374b-5p, mmu-miR-129-2-3p, mmu-miR-495-3p, mmu-miR-302b-3p, mmu-miR-26a-5p, mmu-miR-466f, mmu-miR-340-5p, mmu-miR-344d-3p, mmu-miR-139-5p, mmu-miR-1198-5p, mmu-miR-324-3p, mmu-miR-1896, mmu-miR-1931, mmu-miR-34a-5p, mmu-miR-5101, mmu-miR-466e-5p, mmu-miR-101a-3p, mmu-miR-669m-3p, mmu-miR-539-3p, mmu-miR-466n-5p, mmu-miR-1907,
mmu-miR-466i-3p, mmu-miR-466n-3p, mmu-miR-759, mmu-miR-3064-5p, mmu-miR-3085-3p, mmu-miR-369-3p, mmu-miR-743a-3p, mmu-miR-466b-3p, mmu-miR-343, mmu-miR-34b-5p, mmu-miR-322-5p, mmu-miR-136-5p, mmu-miR-677-5p, mmu-miR-30e-5p
